Organism: Canis lupus familiaris
Source: Gene Ontology annotations
Aspect: biological process
Evidence codes: IEA electronic annotation

Genes annotated directly (1):
- AP4B1 (adaptor related protein complex 4 subunit beta 1): involved in, IEA

GO term: protein localization to somatodendritic compartment
A process in which a protein is transported to or maintained in a location within the somatodendritic compartment.
Identifier: GO:0061938
Synonyms: somatodendritic protein localization
Parent terms: is a intracellular protein localization
